LIMK1 (LIM domain kinase 1)
Homo sapiens, KEA3, STRING library

Content: functional partners from STRING

Associated proteins (1446):
A1BG-AS1, ABCA1, ABI1, ABI2, ABI3, ACTA1, ACTA2, ACTB, ACTC1, ACTG1, ACTG2, ACTL6A, ACTL6B, ACTN1, ACTN4, ACTR2, ACTR3, ACTR3B, ACTR3C, ADGRG1, ADORA2A, ADORA2B, AFDN, AGO1, AGO2,
AGR2, AGRN, AKT1, ALB, ALG1, ALG11, ALG1L1P, ALG1L2, ALG2, AMH, AMIGO3, ANAPC10, ANK1, ANK2, ANK3, ANKHD1, ANKRD17, ANKRD37, ANKRD42, ANKRD44, ANKRD50, ANXA2, ANXA5, AP1B1, AP1M1,
AP2B1, APAF1, APC, APC2, APOA1, APP, APPL1, AR, ARAP1, ARC, ARF1, ARF3, ARF4, ARF5, ARF6, ARHGAP1, ARHGAP15, ARHGAP22, ARHGAP23, ARHGAP24, ARHGAP32, ARHGAP35, ARHGAP5, ARHGDIA, ARHGEF1,
ARHGEF11, ARHGEF12, ARHGEF2, ARHGEF28, ARHGEF6, ARHGEF7, ARHGEF9, ARL1, ARL10, ARL11, ARL13B, ARL14, ARL15, ARL16, ARL17A, ARL17B, ARL3, ARL4A, ARL4C, ARL4D, ARL5A, ARL5B, ARL5C, ARL6, ARL8A,
ARL8B, ARL9, ARPC1A, ARPC1B, ARPC2, ARPC3, ARRB1, ARRB2, ATAD2B, ATP2A2, ATP7A, ATR, ATXN2, ATXN2L, AURKA, AURKAIP1, AUTS2, AXIN1, AXIN2, AZI2, BACE1, BAD, BAIAP2, BARD1, BAZ1B,
BAZ2A, BCAR1, BCAR3, BCL2L11, BCL7B, BDNF, BIRC6, BMP10, BMP15, BMP2, BMP3, BMP4, BMP5, BMP6, BMP7, BMP8A, BMP8B, BMPR1B, BMPR2, BOLA2, BOLA2B, BPHL, BPTF, BRAF, BRAT1,
BUB1B-PAK6, BUD23, C1QBP, C22orf15, CACNA1B, CACNA2D1, CACTIN, CALB1, CALCA, CALD1, CALM1, CALM2, CALM3, CALN1, CAMK1, CAMK2A, CAMK2G, CAMK4, CAMKK2, CAP1, CAP2, CAPZA2, CASK, CASKIN2, CASP3,
CASP8, CAV1, CBL, CBLB, CBLC, CCDC174, CCNA1, CCNA2, CCNB1, CCNC, CCND1, CCNE1, CD180, CD2AP, CD4, CDC14B, CDC25B, CDC34, CDC42, CDC42BPA, CDC42BPB, CDC42BPG, CDC42EP2, CDC42EP4, CDC45,
CDH1, CDH10, CDH17, CDH2, CDH5, CDK1, CDK18, CDK2, CDK3, CDK4, CDK5, CDK5R1, CDK6, CDKN1A, CDKN1B, CDKN1C, CDKN2A, CDKN2B, CDKN2C, CDKN2D, CDKN3, CDSN, CENPE, CERS1, CETN1,
CETN2, CETN3, CFL1, CFL2, CHEK1, CHKA, CHKB, CHMP3, CHN1, CHN2, CHRDL1, CIAPIN1, CIB1, CIB2, CIT, CLIC1, CLIC2, CLIC3, CLIC4, CLIC5, CLIC6, CLIP2, CLIP4, CLPB, CLTB,
CLTCL1, CNDP2, CNKSR2, CNNM2, CNTRL, CORO1B, CORO2A, COTL1, CPEB1, CPEB2, CPEB3, CPEB4, CPLANE2, CPNE4, CPNE6, CREB1, CREBBP, CRK, CRKL, CSNK1A1L, CSNK2B, CTBP1, CTBP2, CTDSP1, CTNNB1,
CTNND1, CTNND2, CTSD, CTTN, CUL1, CUL2, CUL3, CUL4B, CUL5, CXCL12, CXCR4, CYBB, CYFIP1, CYTIP, DAAM1, DAAM2, DAB1, DAB2, DBN1, DCX, DDX55, DECR1, DERL1, DERL2, DERL3,
DGCR6L, DGCR8, DHX36, DIAPH1, DIAPH2, DIAPH3, DICER1, DIRAS1, DIRAS2, DIRAS3, DISC1, DLG1, DLG2, DLG3, DLG4, DLG5, DLGAP5, DMC1, DNAJC10, DNAJC27, DNAJC5B, DNAJC6, DNM1, DNM2, DOCK1,
DOCK3, DOCK7, DOK1, DOK2, DOK3, DOK4, DOK5, DOK6, DOK7, DPYSL2, DROSHA, DSCAM, DSTN, DUSP1, DUSP26, DUSP28, DVL1, DVL2, DVL3, DYNC1I1, DYNLT1, DYRK1A, DYRK1B, E2F3, E2F6,
ECSIT, ECT2, EEA1, EFHC2, EFNA1, EFNA2, EFNA3, EFNA4, EFNA5, EFNB1, EFNB2, EFNB3, EGF, EGFLAM, EGFR, EGR1, EIF1, EIF4A1, EIF4A2, EIF4B, EIF4E, EIF4EBP1, EIF4G1, EIF4H, EIF5,
EIF6, ELAVL1, ELK1, ELN, ENAH, ENG, EP300, EPHA4, EPN1, EPS15, EPS15L1, EPS8, ERAS, ERBB2, ERBB3, ERBB4, ERBIN, ERLEC1, ESR1, ETNK1, ETNK2, EXD2, EXT1, EXT2, EYS,
EZH2, EZR, FAM168B, FAM174C, FAM89B, FARP1, FARP2, FBL, FBLL1, FBN1, FBN2, FEM1A, FEM1B, FES, FGD1, FGF1, FGF2, FGF20, FHDC1, FHL2, FHOD1, FKBP10, FKBP11, FKBP14, FKBP15,
FKBP1A, FKBP1B, FKBP1C, FKBP2, FKBP3, FKBP4, FKBP5, FKBP6, FKBP7, FKBP8, FKBP9, FLNA, FMN1, FMN2, FMNL1, FMR1, FN1, FNBP1L, FOS, FOXN3, FOXP2, FRAT1, FRAT2, FRMD6, FRMPD2,
FRS2, FRS3, FSCN1, FXR1, FXR2, FYN, FZD10, FZD3, FZD4, FZD9, GAK, GALNT17, GALNT9, GAPDH, GAPDHS, GART, GATA2, GATA3, GDF1, GDF10, GDF11, GDF15, GDF2, GDF3, GDF5,
GDF6, GDF7, GDF9, GEM, GFAP, GIT1, GLTP, GMIP, GNA13, GNA14, GNAI2, GNB1, GNB1L, GNB2, GNB4, GOPC, GP1BB, GPM6A, GPN2, GPT, GPT2, GRAP, GRAP2, GRAPL, GRB2,
GRIA1, GRIA2, GRID2IP, GRIN1, GRIN2A, GRIN2B, GRIP1, GRIP2, GRM5, GSN, GSTO1, GSTO2, GTF2I, GTF2IRD1, GTF2IRD2, GTF2IRD2B, GUK1, GYS1, GYS2, H1-1, H3-7, HACE1, HCCS, HDAC6, HELZ2,
HGS, HOMER1, HOMER2, HOXA6, HPGDS, HRAS, HSP90AA1, HSP90AB1, HSP90B1, HSPA4, HSPB1, HSPB2, HSPB3, HSPBP1, HSPG2, HUNK, ICAM5, IGBP1, IGDCC3, IGF1, IGF2, IGHV3-11, IGHV3-15, IGHV3-43D, IGHV4-38-2,
IGLL5, IL10, IL16, IL1RAPL1, ILK, ILKAP, INF2, INHA, INHBA, INHBB, INHBC, INHBE, INPP5B, INPP5D, INPP5E, INPP5J, INPP5K, INPPL1, INS, INS-IGF2, IPO9, IQGAP1, IQSEC2, IRF5, IRS1,
IRS2, IRS4, ISL1, ITGA1, ITGA3, ITGA5, ITGB1, ITIH4, ITPKB, ITPKC, ITSN1, ITSN2, JUN, KALRN, KAT2B, KDM6A, KDM6B, KIAA1614, KIDINS220, KIF11, KIF13A, KIF13B, KIF14, KIF15, KIF16B,
KIF17, KIF1A, KIF1B, KIF1C, KIF20A, KIF20B, KIF23, KIF2C, KIF4A, KIF5A, KIF5B, KIF5C, KIFC2, KIFC3, KLF11, KLF13, KLHDC4, KLHL29, KPTN, KRAS, LATS1, LATS2, LDB3, LEFTY1, LEFTY2,
LIMA1, LIMK2, LIMS1, LIMS3, LIMS4, LINGO1, LLGL1, LMO7, LNX1, LNX2, LONRF2, LOX, LRCH4, LRGUK, LRIT1, LRIT3, LRP8, LRR1, LRRC4C, LRRC7, LRRK2, LRRN1, LRRN3, LSAMP, LTBP2,
LTBP3, LYPLA1, MAG, MAGI2, MAGI3, MAL, MAP1A, MAP1B, MAP2, MAP2K1, MAP2K2, MAP2K4, MAP2K5, MAP2K7, MAP3K1, MAP3K15, MAP3K5, MAP3K6, MAPK1, MAPK11, MAPK12, MAPK13, MAPK14, MAPK15, MAPK3,
MAPK4, MAPK6, MAPK7, MAPK8, MAPKAPK2, MAPT, MARCKS, MAST1, MAT1A, MAT2A, MATN2, MATN4, MBP, MCF2, MCL1, MCM5, MDM2, MECP2, MEF2A, MEF2C, MEF2D, MELK, METTL27, MIB1, MIB2,
MICAL1, MIIP, MITD1, MITF, MLXIPL, MMP14, MMP2, MMP9, MON2, MOV10, MPDZ, MPHOSPH8, MPP2, MPP3, MPP7, MRAP, MRAS, MRPL16, MRPL40, MRTFA, MSN, MSTN, MTOR, MTPN, MXD1,
MYC, MYH9, MYL1, MYL10, MYL11, MYL12A, MYL12B, MYL2, MYL3, MYL4, MYL5, MYL6, MYL6B, MYL7, MYL9, MYLK, MYLK3, MYO9A, MYO9B, MYOG, MYSM1, NAA25, NANOG, NANOS1, NAP1L5,
NAV2, NAV3, NBR1, NCF1, NCK1, NCK2, NCKIPSD, NDEL1, NEDD9, NEURL1, NEURL1B, NEURL3, NEXN, NF1, NF2, NFASC, NFKBIE, NGEF, NGF, NHERF1, NHERF2, NHERF4, NIM1K, NISCH, NKRF,
NLGN1, NLGN2, NLGN3, NLGN4X, NLRP11, NME4, NME8, NNAT, NODAL, NOTCH1, NPHS1, NR2E1, NR3C1, NRAS, NRCAM, NRG1, NRGN, NRP1, NRXN1, NRXN2, NRXN3, NSUN5, NTF3, NTF4, NTN1,
NTRK2, NUDT12, NUMB, NUMBL, NYAP1, OBSCN, OCLN, OCRL, OMG, OPCML, OPHN1, OS9, OSTM1, PAFAH1B1, PAG1, PAK1, PAK2, PAK3, PAK4, PAK5, PALM, PALS1, PARD3, PARD3B, PARD6A,
PARD6B, PARD6G, PARK7, PASK, PATJ, PCDH17, PCSK9, PDCD6IP, PDLIM1, PDLIM2, PDLIM3, PDLIM4, PDLIM5, PDLIM7, PDP1, PDP2, PDPK1, PDXP, PDZD11, PDZD2, PDZD7, PDZK1, PDZRN3, PDZRN4, PELI1,
PELI2, PELI3, PFN1, PFN2, PFN4, PGGT1B, PHLPP2, PI3, PI4KA, PI4KB, PICK1, PIDD1, PIGA, PIK3C2B, PIK3C2G, PIK3C3, PIK3CA, PIK3CB, PIK3CD, PIKFYVE, PIM1, PIM2, PIM3, PIP4K2C, PIP5K1A,
PITPNM3, PITX3, PKDREJ, PKLR, PKM, PKN1, PKN2, PKN3, PKP2, PLA2G4A, PLAU, PLAUR, PLCB1, PLCB2, PLCB3, PLCB4, PLCD1, PLCD3, PLCD4, PLCE1, PLCG1, PLCG2, PLCH1, PLCH2, PLCL1,
PLCL2, PLCZ1, PLD1, PLEK, PLXNA1, PLXNA2, PLXNA3, PLXNA4, PLXNB1, PLXNB3, PLXNC1, POU5F1, PP2D1, PPEF1, PPEF2, PPM1A, PPM1B, PPM1D, PPM1E, PPM1F, PPM1G, PPM1K, PPM1L, PPM1N, PPP1CA,
PPP1CB, PPP1CC, PPP1R12A, PPP1R12B, PPP1R12C, PPP1R9B, PPP2CA, PPP2CB, PPP2R2A, PPP2R5A, PPP2R5B, PPP2R5C, PPP2R5D, PPP2R5E, PPP3CA, PPP3CB, PPP3CC, PPP4C, PPP5C, PPP5D1P, PPP6C, PPT2, PPTC7, PREX1, PRKAA1,
PRKAA2, PRKAB1, PRKAB2, PRKACA, PRKCD, PRKCE, PRKCH, PRKCQ, PRKD1, PRKDC, PRKN, PRNP, PRODH2, PSEN1, PTBP1, PTEN, PTGES2, PTH, PTK2, PTK2B, PTPA, PTPDC1, PTPN1, PTPN11, PTPN12,
PTPN13, PTPN14, PTPN18, PTPN2, PTPN20, PTPN21, PTPN22, PTPN23, PTPN3, PTPN4, PTPN5, PTPN6, PTPN7, PTPN9, PTPRA, PTPRB, PTPRC, PTPRD, PTPRE, PTPRF, PTPRG, PTPRH, PTPRJ, PTPRK, PTPRM,
PTPRN, PTPRN2, PTPRO, PTPRQ, PTPRR, PTPRS, PTPRT, PTPRU, PTPRZ1, PUM1, PUM2, PVALB, PXN, RAB11A, RAB11B, RAB12, RAB14, RAB25, RAB29, RAB2A, RAB2B, RAB39A, RAB39B, RAB42, RAB4A,
RAB4B, RAB5A, RAB7A, RAB7B, RABGEF1, RABL2A, RABL2B, RAC1, RAC2, RAC3, RACGAP1, RACK1, RAD51, RAD51B, RAD51C, RAD51D, RAD54L, RALA, RALB, RAP1A, RAP1B, RAP1GAP, RAP2A, RAP2B, RAP2C,
RAPGEF1, RASA1, RASD1, RASD2, RASGEF1B, RASGRF1, RASL10A, RASL10B, RASL11A, RASL11B, RASL12, RBBP8, RCOR1, RDX, REL, RELN, REM1, REM2, RERG, RERGL, RESP18, REST, RFC2, RFC4, RGS1,
RGS10, RGS11, RGS12, RGS13, RGS14, RGS16, RGS17, RGS18, RGS19, RGS2, RGS20, RGS21, RGS3, RGS4, RGS5, RGS6, RGS7, RGS8, RGS9, RHBDL3, RHEB, RHEBL1, RHO, RHOA, RHOB,
RHOBTB1, RHOBTB2, RHOBTB3, RHOC, RHOD, RHOF, RHOG, RHOH, RHOJ, RHOQ, RHOT1, RHOT2, RHOU, RHOV, RILPL2, RIN1, RIPK4, RIT1, RIT2, RLIM, RND1, RND2, RND3, RNF11, RNF151,
RNF41, RNF6, ROBO1, ROCK1, ROCK2, RPL10, RPL10L, RPS27A, RPS6KB1, RPTOR, RRAD, RRAS, RRAS2, RSAD2, RTKN, RTN4, RTN4R, RTN4RL2, SAG, SAMD4B, SAMD5, SAMSN1, SASH1, SASH3, SCAMP1,
SCG3, SCRIB, SDCBP, SEC16A, SEC61B, SEMA3A, SEMA3B, SEMA3C, SEMA3D, SEMA3E, SEMA3F, SEMA3G, SEMA4A, SEMA4B, SEMA4C, SEMA4D, SEMA4F, SEMA4G, SEMA5A, SEMA5B, SEMA6A, SEMA6B, SEMA6C, SEMA6D, SEMA7A,
SEPTIN4, SEPTIN5, SFN, SFRP1, SFRP5, SGK1, SGK3, SH2D1A, SH2D1B, SH3PXD2A, SH3PXD2B, SHANK1, SHANK2, SHC1, SHC2, SHC3, SHC4, SHH, SHROOM2, SHROOM3, SIL1, SIN3A, SIN3B, SIRT1, SKOR1,
SKP1, SKP2, SLC11A1, SLC11A2, SLC17A7, SLC2A4, SLC2A7, SLC35B2, SLC7A1, SLC9A1, SLF1, SLIT1, SLIT2, SLIT3, SLITRK1, SLK, SMAD1, SMAD2, SMAD3, SMAD4, SMAD5, SMAD6, SMAD7, SMAD9, SMARCC1,
SMARCC2, SMG1, SMURF1, SNAI1, SNAI2, SNAP25, SNCAIP, SNTB2, SOS1, SOS2, SOX2, SOX9, SPAST, SPIRE1, SPP1, SRC, SRF, SRGAP3, SRPK1, SSH1, SSH2, SSH3, SSX2IP, STARD13, STAT3,
STAT5A, STAT5B, STK11, STK4, STK40, STMN1, STMN2, STRN, STRN3, STRN4, STUB1, STX1A, STX4, STYX, SUGT1, SUPT20H, SV2A, SVEP1, SYN1, SYN2, SYNGAP1, SYNJ1, SYNJ2, SYNJ2BP, SYNPO2,
SYNPO2L, SYNRG, SYP, SYT1, SYT2, TAB1, TAF6, TAF7, TAF7L, TAMALIN, TBCD, TBKBP1, TBL2, TBX1, TCF21, TCTN2, TEN1-CDK3, TESK1, TESK2, TEX47, TFRC, TGFB1, TGFB1I1, TGFB2, TGFB3,
TIAM1, TIAM2, TIMELESS, TIMP2, TJP1, TLE3, TLE4, TLR1, TLR10, TLR2, TLR3, TLR4, TLR5, TLR6, TLR7, TLR8, TLR9, TMEM270, TMOD2, TMOD3, TNFAIP1, TNFRSF1A, TNK1, TNKS, TNKS2,
TNS1, TNS2, TONSL, TP53, TP53RK, TPM2, TPM3, TPM4, TPPP, TPTE, TPTE2, TRA2B, TRAF1, TRAF2, TRAF3, TRAF4, TRAF5, TRAF6, TRAF7, TRAP1, TRIB1, TRIB2, TRIB3, TRIM23, TRIM32,
TRIM50, TRIO, TRIP10, TRIP6, TRRAP, TSC2, TSSK1B, TSSK2, TSSK3, TSSK4, TSSK6, TTBK2, TUB, TWIST1, TXNDC9, TXNL4B, UAP1, UAP1L1, UBE2A, UBE2B, UBE2C, UBE2D1, UBE2D2, UBE2D3, UBE2D4,
UBE2E1, UBE2E2, UBE2E3, UBE2G1, UBE2I, UBE2J1, UBE2K, UBE2L3, UBE2L6, UBE2N, UBE2O, UBE2R2, UBE2S, UBE2T, UBE2U, UBE2W, UBE2Z, UBE3A, UBE3B, UBR1, UFD1, UGP2, UMPS, USH1C, USP32,
VAMP2, VAPB, VASP, VAV1, VAV2, VAV3, VCL, VEGFA, VLDLR, VPREB1, VPS35, VPS37A, WAS, WASF1, WASF2, WASF3, WASL, WDR1, WDR64, WFIKKN1, WHRN, WIPF1, WNT1, WNT4, WNT5A,
XIAP, XK, XPO5, XPO6, XRCC3, YAP1, YWHAB, YWHAE, YWHAG, YWHAH, YWHAQ, YWHAZ, YY1, ZC3HAV1L, ZDHHC2, ZEB1, ZFYVE1, ZFYVE19, ZNF622, ZNRF1, ZYX
